Organism: Xenopus tropicalis
Source: Alliance of Genome Resources disease annotations
Evidence codes: IEA electronic annotation

Associated genes (1):
- clpb (ClpB family mitochondrial disaggregase): implicated via orthology, IEA based on CLPB (Hsa)

Disease: 3-methylglutaconic aciduria type 7a
A 3-methylglutaconic aciduria that is characterized primarily by increased levels of 3-methylglutaconic acid (3-MGA) associated with variable neurologic deficits and neutropenia and that has material basis in heterozygous dominant-negative mutation in the CLPB gene on chromosome 11q13.4.
Identifier: DOID:0081133
Synonyms: 3-methylglutaconic aciduria, type VIIA; 3-methylglutaconic aciduria type VIIA, autosomal dominant; MGCA7A
Parent terms: is a autosomal dominant disease; is a 3-methylglutaconic aciduria type 7
